MP:0004635 short metatarsal bones
Mus musculus, Enrichr library MGI Mammalian Phenotype 2017

Set type: genes associated with a phenotype

Genes (9):
- Acvr1 (activin A receptor, type 1)
- Bmpr1b (bone morphogenetic protein receptor, type 1B)
- Gas1 (growth arrest specific 1)
- Gdf5 (growth differentiation factor 5)
- Hoxd12 (homeobox D12)
- Pth (parathyroid hormone)
- Rspo2 (R-spondin 2)
- Sfrp2 (secreted frizzled-related protein 2)
- Tbx15 (T-box 15)
